# PD148189

Organism: Homo sapiens
Source: Probes & Drugs

Targets (13):
- KDM4E (lysine demethylase 4E): biochemical pActivity 5.4
- FBXO3 (F-box protein 3): biochemical pActivity 5.15
- HPGD (15-hydroxyprostaglandin dehydrogenase): biochemical pActivity 4.9
- RORC (RAR related orphan receptor C): biochemical pActivity 4.7
- MAPT (microtubule associated protein tau): biochemical pActivity 4.85
- RTT109: biochemical pActivity 4.87
- ALDH1A1 (aldehyde dehydrogenase 1 family member A1): biochemical pActivity 5.95
- SMN1 (survival of motor neuron 1, telomeric): biochemical pActivity 5.35
- APOBEC3G (apolipoprotein B mRNA editing enzyme catalytic subunit 3G): biochemical pActivity 4.25
- FFP: biochemical pActivity 4.25
- TGR: biochemical pActivity 6.3
- FDHA: biochemical pActivity 6.5
- TDP1 (tyrosyl-DNA phosphodiesterase 1): biochemical pActivity 5.5
